MRPL36 (Homo sapiens): relations recorded in curated interaction databases

MRPL36 interacts with AURKAIP1 (IntAct) [PMID 32737313]; BRCA1 (BioGRID) [PMID 16462773]; CHCHD1 (IntAct) [PMID 32737313]; CIDEB (IntAct/BioGRID) [PMID 32296183]; DAP3 (IntAct) [PMID 32737313]; FTL (BioGRID) [PMID 33961781]; GADD45GIP1 (IntAct) [PMID 25278503, 28892042, 32737313]; GFM1 (IntAct) [PMID 32737313]; MALSU1 (IntAct) [PMID 28892042]; MIEF1 (IntAct) [PMID 28892042]; MRPL10 (IntAct) [PMID 25278503, 28892042, 32737313]; MRPL11 (IntAct) [PMID 25278503, 28892042, 32737313]; MRPL12 (IntAct) [PMID 32737313]; MRPL13 (IntAct) [PMID 25278503, 28892042, 32737313]; MRPL14 (IntAct) [PMID 25278503, 28892042, 32737313]; MRPL15 (IntAct) [PMID 25278503, 28892042, 32737313]; MRPL16 (IntAct) [PMID 25278503, 28892042, 32737313]; MRPL17 (IntAct) [PMID 25278503, 28892042, 32737313]; MRPL18 (IntAct) [PMID 25278503, 28892042]; MRPL19 (IntAct) [PMID 25278503, 28892042, 32737313]; MRPL2 (IntAct) [PMID 25278503, 28892042, 32737313]; MRPL20 (IntAct) [PMID 25278503, 28892042, 32737313]; MRPL21 (IntAct) [PMID 25278503, 28892042, 32737313]; MRPL22 (IntAct) [PMID 25278503, 28892042]; MRPL23 (IntAct) [PMID 25278503, 28892042, 32737313].
MRPL36 interacts with MRPL24 (IntAct) [PMID 25278503, 28892042, 32737313]; MRPL27 (IntAct) [PMID 25278503, 28892042, 32737313]; MRPL28 (IntAct) [PMID 25278503, 28892042, 32737313]; MRPL3 (IntAct) [PMID 25278503, 28892042, 32737313]; MRPL30 (IntAct) [PMID 25278503, 28892042, 32737313]; MRPL32 (IntAct) [PMID 25278503, 28892042, 32737313]; MRPL33 (IntAct) [PMID 25278503, 28892042, 32737313]; MRPL34 (IntAct) [PMID 25278503, 28892042, 32737313]; MRPL35 (IntAct) [PMID 25278503, 28892042, 32737313]; MRPL37 (IntAct) [PMID 25278503, 28892042, 32737313]; MRPL38 (IntAct) [PMID 25278503, 28892042, 32737313]; MRPL39 (IntAct) [PMID 25278503, 28892042, 32737313]; MRPL4 (IntAct) [PMID 25278503, 28892042, 32737313]; MRPL40 (IntAct) [PMID 25278503, 28892042, 32737313]; MRPL41 (IntAct) [PMID 25278503, 28892042, 32737313]; MRPL42 (IntAct) [PMID 25278503, 28892042, 32737313]; MRPL43 (IntAct) [PMID 25278503, 28892042, 32737313]; MRPL44 (IntAct) [PMID 25278503, 28892042, 32737313]; MRPL45 (IntAct) [PMID 25278503, 28892042, 32737313]; MRPL46 (IntAct) [PMID 25278503, 28892042, 32737313]; MRPL47 (IntAct) [PMID 25278503, 28892042, 32737313]; MRPL48 (IntAct) [PMID 25278503, 28892042, 32737313]; MRPL49 (IntAct) [PMID 25278503, 28892042, 32737313]; MRPL50 (IntAct) [PMID 25278503, 28892042, 32737313]; MRPL51 (IntAct) [PMID 25278503, 28892042, 32737313].
MRPL36 interacts with MRPL52 (IntAct) [PMID 25278503, 28892042]; MRPL53 (IntAct) [PMID 25278503, 28892042, 32737313]; MRPL54 (IntAct) [PMID 28892042, 32737313]; MRPL55 (IntAct) [PMID 28892042, 32737313]; MRPL57 (IntAct) [PMID 25278503, 28892042, 32737313]; MRPL58 (IntAct) [PMID 25278503, 28892042, 32737313]; MRPL9 (IntAct) [PMID 25278503, 28892042, 32737313]; MRPS10 (IntAct) [PMID 32737313]; MRPS11 (IntAct) [PMID 32737313]; MRPS12 (IntAct) [PMID 32737313]; MRPS14 (IntAct) [PMID 32737313]; MRPS15 (IntAct) [PMID 32737313]; MRPS16 (IntAct) [PMID 32737313]; MRPS17 (IntAct) [PMID 32737313]; MRPS18A (IntAct) [PMID 25278503, 28892042, 32737313]; MRPS18B (IntAct) [PMID 32737313]; MRPS18C (IntAct) [PMID 32737313]; MRPS2 (IntAct) [PMID 32737313]; MRPS21 (IntAct) [PMID 32737313]; MRPS22 (IntAct) [PMID 32737313]; MRPS23 (IntAct) [PMID 32737313]; MRPS24 (IntAct) [PMID 32737313]; MRPS25 (IntAct) [PMID 32737313]; MRPS26 (IntAct) [PMID 32737313]; MRPS27 (IntAct) [PMID 32737313].
MRPL36 interacts with MRPS28 (IntAct) [PMID 32737313]; MRPS30 (IntAct) [PMID 25278503, 28892042, 32737313]; MRPS31 (IntAct) [PMID 32737313]; MRPS33 (IntAct) [PMID 32737313]; MRPS34 (IntAct) [PMID 32737313]; MRPS35 (IntAct) [PMID 32737313]; MRPS5 (IntAct) [PMID 32737313]; MRPS6 (IntAct) [PMID 32737313]; MRPS7 (IntAct) [PMID 32737313]; MRPS9 (IntAct) [PMID 32737313]; MYC (BioGRID) [PMID 35013218]; MYCN (BioGRID) [PMID 35013218]; NDUFAB1 (IntAct) [PMID 28892042]; PIPSL (BioGRID) [PMID 33961781]; PSME3 (BioGRID) [PMID 33961781]; PTCD3 (IntAct) [PMID 32737313]; RRAS (IntAct/BioGRID) [PMID 18230642, 18624398].
MRPL36 is in a complex with DAP3 (CORUM) [PMID 14681386]; GADD45GIP1 (IntAct) [PMID 14681455, 25838379, 26789594, 27023846]; KGD4 (CORUM) [PMID 14681386]; LACTB (CORUM) [PMID 14681386]; MRPL1 (IntAct/CORUM) [PMID 14681386, 14681455, 25838379, 26789594, 27023846]; MRPL10 (IntAct/CORUM) [PMID 14681386, 14681455, 25838379, 26789594, 27023846]; MRPL11 (IntAct/CORUM) [PMID 14681386, 14681455, 25838379, 26789594, 27023846]; MRPL12 (IntAct/CORUM) [PMID 14681386, 14681455, 25838379, 26789594, 27023846]; MRPL13 (IntAct/CORUM) [PMID 14681386, 14681455, 25838379, 26789594, 27023846]; MRPL14 (IntAct/CORUM) [PMID 14681386, 14681455, 25838379, 26789594, 27023846]; MRPL15 (IntAct/CORUM) [PMID 14681386, 14681455, 25838379, 26789594, 27023846]; MRPL16 (IntAct/CORUM) [PMID 14681386, 14681455, 25838379, 26789594, 27023846]; MRPL17 (IntAct/CORUM) [PMID 14681386, 14681455, 25838379, 26789594, 27023846]; MRPL18 (IntAct/CORUM) [PMID 14681386, 14681455, 25838379, 26789594, 27023846]; MRPL19 (IntAct/CORUM) [PMID 14681386, 14681455, 25838379, 26789594, 27023846]; MRPL2 (IntAct/CORUM) [PMID 14681386, 14681455, 25838379, 26789594, 27023846]; MRPL20 (IntAct/CORUM) [PMID 14681386, 14681455, 25838379, 26789594, 27023846]; MRPL21 (IntAct/CORUM) [PMID 14681386, 14681455, 25838379, 26789594, 27023846]; MRPL22 (IntAct/CORUM) [PMID 14681386, 14681455, 25838379, 26789594, 27023846]; MRPL23 (IntAct/CORUM) [PMID 14681386, 14681455, 25838379, 26789594, 27023846]; MRPL24 (IntAct/CORUM) [PMID 14681386, 14681455, 25838379, 26789594, 27023846]; MRPL27 (IntAct/CORUM) [PMID 14681386, 14681455, 25838379, 26789594, 27023846]; MRPL28 (IntAct/CORUM) [PMID 14681386, 14681455, 25838379, 26789594, 27023846]; MRPL3 (IntAct/CORUM) [PMID 14681386, 14681455, 25838379, 26789594, 27023846]; MRPL30 (IntAct/CORUM) [PMID 14681386, 14681455, 25838379, 26789594, 27023846].
MRPL36 is in a complex with MRPL32 (IntAct/CORUM) [PMID 14681386, 14681455, 25838379, 26789594, 27023846]; MRPL33 (IntAct/CORUM) [PMID 14681386, 14681455, 25838379, 26789594, 27023846]; MRPL34 (IntAct/CORUM) [PMID 14681386, 14681455, 25838379, 26789594, 27023846]; MRPL35 (IntAct/CORUM) [PMID 14681386, 14681455, 25838379, 26789594, 27023846]; MRPL37 (IntAct/CORUM) [PMID 14681386, 14681455, 25838379, 26789594, 27023846]; MRPL38 (IntAct/CORUM) [PMID 14681386, 14681455, 25838379, 26789594, 27023846]; MRPL39 (IntAct/CORUM) [PMID 14681386, 14681455, 25838379, 26789594, 27023846]; MRPL4 (IntAct/CORUM) [PMID 14681386, 14681455, 25838379, 26789594, 27023846]; MRPL40 (IntAct/CORUM) [PMID 14681386, 14681455, 25838379, 26789594, 27023846]; MRPL41 (IntAct/CORUM) [PMID 14681386, 14681455, 25838379, 26789594, 27023846]; MRPL42 (IntAct/CORUM) [PMID 14681386, 14681455, 25838379, 26789594, 27023846]; MRPL43 (IntAct/CORUM) [PMID 14681386, 14681455, 25838379, 26789594, 27023846]; MRPL44 (IntAct/CORUM) [PMID 14681386, 14681455, 25838379, 26789594, 27023846]; MRPL45 (IntAct/CORUM) [PMID 14681386, 14681455, 25838379, 26789594, 27023846]; MRPL46 (IntAct/CORUM) [PMID 14681386, 14681455, 25838379, 26789594, 27023846]; MRPL47 (IntAct/CORUM) [PMID 14681386, 14681455, 25838379, 26789594, 27023846]; MRPL48 (IntAct/CORUM) [PMID 14681386, 14681455, 25838379, 26789594, 27023846]; MRPL49 (IntAct/CORUM) [PMID 14681386, 14681455, 25838379, 26789594, 27023846]; MRPL50 (IntAct/CORUM) [PMID 14681386, 14681455, 25838379, 26789594, 27023846]; MRPL51 (IntAct/CORUM) [PMID 14681386, 14681455, 25838379, 26789594, 27023846]; MRPL52 (IntAct/CORUM) [PMID 14681386, 14681455, 25838379, 26789594, 27023846]; MRPL53 (IntAct/CORUM) [PMID 14681386, 14681455, 25838379, 26789594, 27023846]; MRPL54 (IntAct/CORUM) [PMID 14681386, 14681455, 25838379, 26789594, 27023846]; MRPL55 (IntAct/CORUM) [PMID 14681386, 14681455, 25838379, 26789594, 27023846]; MRPL57 (IntAct) [PMID 14681455, 25838379, 26789594, 27023846].
MRPL36 is in a complex with MRPL58 (IntAct) [PMID 14681455, 25838379, 26789594, 27023846]; MRPL9 (IntAct/CORUM) [PMID 14681386, 14681455, 25838379, 26789594, 27023846]; MRPS10 (CORUM) [PMID 14681386]; MRPS11 (CORUM) [PMID 14681386]; MRPS12 (CORUM) [PMID 14681386]; MRPS14 (CORUM) [PMID 14681386]; MRPS15 (CORUM) [PMID 14681386]; MRPS16 (CORUM) [PMID 14681386]; MRPS17 (CORUM) [PMID 14681386]; MRPS18A (IntAct/CORUM) [PMID 14681386, 14681455, 25838379, 26789594, 27023846]; MRPS18B (CORUM) [PMID 14681386]; MRPS18C (CORUM) [PMID 14681386]; MRPS2 (CORUM) [PMID 14681386]; MRPS21 (CORUM) [PMID 14681386]; MRPS22 (CORUM) [PMID 14681386]; MRPS23 (CORUM) [PMID 14681386]; MRPS24 (CORUM) [PMID 14681386]; MRPS25 (CORUM) [PMID 14681386]; MRPS26 (CORUM) [PMID 14681386]; MRPS27 (CORUM) [PMID 14681386]; MRPS28 (CORUM) [PMID 14681386]; MRPS30 (IntAct/CORUM) [PMID 14681386, 14681455, 25838379, 26789594, 27023846]; MRPS31 (CORUM) [PMID 14681386]; MRPS33 (CORUM) [PMID 14681386]; MRPS34 (CORUM) [PMID 14681386].
MRPL36 is in a complex with MRPS35 (CORUM) [PMID 14681386]; MRPS5 (CORUM) [PMID 14681386]; MRPS6 (CORUM) [PMID 14681386]; MRPS7 (CORUM) [PMID 14681386]; MRPS9 (CORUM) [PMID 14681386].